RISC complex assembly (GO:0070922)
Homo sapiens, miEAA, GO Annotations indirect mature

microRNAs (628):
hsa-miR-767-3p, hsa-miR-4740-3p, hsa-miR-548at-5p, hsa-miR-484, hsa-miR-3660, hsa-miR-4252, hsa-miR-6778-3p, hsa-miR-6822-5p, hsa-miR-302b-3p, hsa-miR-204-3p, hsa-miR-548l, hsa-miR-1275, hsa-miR-423-3p, hsa-miR-197-3p, hsa-miR-4524a-3p, hsa-miR-410-3p, hsa-miR-3689a-3p, hsa-miR-4643, hsa-miR-548an, hsa-miR-6513-3p, hsa-miR-6807-5p, hsa-miR-215-5p, hsa-miR-520a-3p, hsa-miR-4525, hsa-miR-498-5p,
hsa-miR-761, hsa-miR-542-5p, hsa-miR-181b-2-3p, hsa-miR-6742-3p, hsa-miR-6797-5p, hsa-miR-194-5p, hsa-miR-6127, hsa-miR-3606-3p, hsa-miR-3692-5p, hsa-miR-335-5p, hsa-miR-378a-3p, hsa-let-7f-5p, hsa-let-7d-5p, hsa-miR-10b-3p, hsa-miR-548ap-5p, hsa-miR-548ae-5p, hsa-miR-5689, hsa-miR-519b-3p, hsa-miR-548c-5p, hsa-miR-4794, hsa-miR-6875-3p, hsa-miR-4680-5p, hsa-miR-144-3p, hsa-miR-382-5p, hsa-miR-4756-3p,
hsa-miR-1251-5p, hsa-miR-586, hsa-miR-6808-5p, hsa-miR-548i, hsa-miR-6077, hsa-let-7a-5p, hsa-miR-7843-5p, hsa-miR-30c-5p, hsa-miR-4644, hsa-miR-548ah-5p, hsa-miR-4700-5p, hsa-miR-6887-3p, hsa-miR-5787, hsa-miR-24-3p, hsa-miR-937-5p, hsa-miR-5089-5p, hsa-miR-5187-5p, hsa-miR-1295a, hsa-miR-6856-3p, hsa-miR-6836-5p, hsa-miR-21-5p, hsa-miR-1193, hsa-miR-7162-5p, hsa-miR-1911-5p, hsa-miR-6834-3p,
hsa-miR-4312, hsa-miR-4756-5p, hsa-miR-4328, hsa-miR-4635, hsa-miR-4699-3p, hsa-miR-6758-5p, hsa-miR-221-3p, hsa-miR-5008-3p, hsa-miR-376a-3p, hsa-miR-4721, hsa-miR-503-5p, hsa-miR-1245a, hsa-miR-6871-5p, hsa-miR-548j-5p, hsa-miR-2115-5p, hsa-miR-6841-3p, hsa-miR-92a-3p, hsa-miR-526b-3p, hsa-miR-6719-3p, hsa-miR-504-3p, hsa-miR-551b-5p, hsa-miR-328-3p, hsa-miR-6502-5p, hsa-miR-362-3p, hsa-miR-3150a-3p,
hsa-miR-187-5p, hsa-miR-4728-5p, hsa-miR-222-3p, hsa-miR-548w, hsa-let-7b-5p, hsa-miR-539-3p, hsa-miR-5688, hsa-miR-6866-5p, hsa-miR-25-3p, hsa-miR-378a-5p, hsa-miR-505-5p, hsa-miR-4719, hsa-miR-7158-3p, hsa-miR-3664-5p, hsa-miR-4646-5p, hsa-miR-940, hsa-miR-4796-3p, hsa-miR-138-5p, hsa-miR-520b-3p, hsa-miR-374a-5p, hsa-miR-192-3p, hsa-miR-877-3p, hsa-miR-6511a-5p, hsa-miR-3197, hsa-miR-6829-3p,
hsa-miR-326, hsa-miR-20b-5p, hsa-miR-3180-5p, hsa-miR-646, hsa-miR-6779-5p, hsa-miR-4659b-3p, hsa-miR-425-5p, hsa-let-7g-5p, hsa-miR-6507-5p, hsa-miR-1255a, hsa-miR-454-3p, hsa-miR-181b-3p, hsa-miR-6843-3p, hsa-miR-3605-5p, hsa-miR-5003-3p, hsa-miR-6889-3p, hsa-miR-3672, hsa-miR-1226-5p, hsa-miR-4769-3p, hsa-miR-92a-2-5p, hsa-miR-4420, hsa-miR-802, hsa-miR-6751-5p, hsa-miR-4510, hsa-miR-1273h-5p,
hsa-miR-4789-5p, hsa-miR-5582-5p, hsa-miR-106a-5p, hsa-miR-3910, hsa-miR-302e, hsa-miR-495-3p, hsa-miR-34a-5p, hsa-miR-1255b-5p, hsa-miR-130b-3p, hsa-miR-1298-3p, hsa-miR-6769a-5p, hsa-let-7i-5p, hsa-miR-27b-3p, hsa-miR-296-3p, hsa-miR-4295, hsa-miR-6769b-5p, hsa-miR-7109-5p, hsa-miR-6511b-5p, hsa-miR-548ak, hsa-miR-4776-5p, hsa-miR-3619-5p, hsa-miR-4436b-3p, hsa-miR-15b-5p, hsa-miR-513b-5p, hsa-miR-1306-5p,
hsa-miR-520d-3p, hsa-miR-6792-5p, hsa-miR-1343-3p, hsa-miR-3691-3p, hsa-miR-576-5p, hsa-miR-3121-3p, hsa-miR-519a-3p, hsa-miR-6785-5p, hsa-miR-1825, hsa-miR-4705, hsa-miR-516a-3p, hsa-miR-548b-5p, hsa-miR-4282, hsa-miR-7157-3p, hsa-miR-744-5p, hsa-miR-548d-5p, hsa-miR-581, hsa-miR-5698, hsa-miR-4739, hsa-miR-7113-3p, hsa-miR-548g-5p, hsa-miR-432-5p, hsa-miR-4731-5p, hsa-miR-1178-3p, hsa-miR-203b-3p,
hsa-miR-29c-3p, hsa-miR-4256, hsa-miR-548aq-5p, hsa-miR-323a-3p, hsa-miR-548p, hsa-miR-6794-5p, hsa-miR-8069, hsa-miR-6506-5p, hsa-miR-6842-3p, hsa-miR-4682, hsa-miR-9-5p, hsa-miR-889-5p, hsa-miR-93-5p, hsa-miR-485-3p, hsa-miR-1827, hsa-miR-7106-3p, hsa-miR-411-5p, hsa-miR-6737-3p, hsa-miR-4438, hsa-miR-660-3p, hsa-miR-4666a-5p, hsa-miR-3921, hsa-miR-449b-3p, hsa-miR-16-5p, hsa-miR-149-5p,
hsa-miR-6847-3p, hsa-miR-4686, hsa-miR-23b-5p, hsa-miR-6783-3p, hsa-miR-195-3p, hsa-miR-98-5p, hsa-miR-1343-5p, hsa-miR-548x-5p, hsa-miR-5007-3p, hsa-miR-548h-5p, hsa-miR-6734-5p, hsa-miR-6125, hsa-miR-1304-3p, hsa-miR-301a-3p, hsa-miR-510-3p, hsa-miR-1976, hsa-miR-6735-5p, hsa-miR-6130, hsa-miR-548aw, hsa-miR-154-5p, hsa-miR-5094, hsa-miR-6879-5p, hsa-miR-377-5p, hsa-miR-3908, hsa-miR-6754-5p,
hsa-miR-652-3p, hsa-miR-212-5p, hsa-miR-6782-3p, hsa-miR-6883-5p, hsa-miR-6750-5p, hsa-miR-449c-5p, hsa-miR-29a-3p, hsa-miR-6800-5p, hsa-miR-582-5p, hsa-miR-6133, hsa-miR-664a-5p, hsa-miR-6754-3p, hsa-miR-615-3p, hsa-miR-1207-5p, hsa-miR-122-5p, hsa-miR-3934-5p, hsa-miR-3619-3p, hsa-miR-4308, hsa-miR-6837-3p, hsa-miR-381-3p, hsa-miR-4266, hsa-miR-4270, hsa-miR-1226-3p, hsa-miR-200a-3p, hsa-miR-4779,
hsa-miR-3941, hsa-miR-6889-5p, hsa-miR-204-5p, hsa-miR-671-5p, hsa-miR-214-5p, hsa-miR-107, hsa-miR-513c-3p, hsa-miR-6870-5p, hsa-miR-103a-3p, hsa-miR-5692a, hsa-miR-6794-3p, hsa-miR-15a-5p, hsa-miR-149-3p, hsa-miR-939-5p, hsa-miR-106a-3p, hsa-miR-152-3p, hsa-miR-17-5p, hsa-miR-195-5p, hsa-miR-124-3p, hsa-miR-504-5p, hsa-miR-218-5p, hsa-miR-5006-3p, hsa-miR-548az-5p, hsa-miR-6825-5p, hsa-miR-6821-3p,
hsa-miR-548av-5p, hsa-miR-548t-5p, hsa-miR-6791-3p, hsa-miR-4524b-3p, hsa-miR-211-5p, hsa-miR-4716-3p, hsa-miR-4505, hsa-miR-4785, hsa-miR-6868-3p, hsa-miR-1248, hsa-miR-4495, hsa-miR-3133, hsa-miR-548as-5p, hsa-miR-619-5p, hsa-miR-1324, hsa-miR-3663-5p, hsa-miR-6793-3p, hsa-miR-143-5p, hsa-miR-382-3p, hsa-miR-3690, hsa-miR-3155a, hsa-miR-219a-2-3p, hsa-miR-4279, hsa-miR-4665-5p, hsa-miR-6827-5p,
hsa-miR-101-3p, hsa-miR-4485-5p, hsa-miR-505-3p, hsa-miR-33a-3p, hsa-miR-2392, hsa-miR-4727-5p, hsa-miR-376a-5p, hsa-miR-148b-3p, hsa-miR-155-5p, hsa-miR-525-5p, hsa-miR-520e-3p, hsa-miR-329-3p, hsa-miR-6744-3p, hsa-miR-603, hsa-miR-516b-3p, hsa-miR-4466, hsa-miR-4294, hsa-miR-302f, hsa-miR-100-3p, hsa-miR-3942-5p, hsa-miR-8081, hsa-miR-6514-3p, hsa-miR-7-1-3p, hsa-miR-517-5p, hsa-miR-6864-3p,
hsa-miR-4692, hsa-miR-302c-3p, hsa-miR-34c-3p, hsa-miR-583, hsa-miR-2277-3p, hsa-miR-6777-5p, hsa-miR-5589-5p, hsa-miR-3919, hsa-miR-5193, hsa-miR-3613-3p, hsa-miR-4766-3p, hsa-miR-548au-5p, hsa-miR-320c, hsa-miR-3678-3p, hsa-miR-4668-3p, hsa-miR-3620-3p, hsa-miR-6838-5p, hsa-miR-33a-5p, hsa-miR-640, hsa-miR-4695-5p, hsa-miR-4690-5p, hsa-miR-548k, hsa-miR-4755-5p, hsa-miR-624-3p, hsa-miR-146b-5p,
hsa-miR-4667-5p, hsa-miR-675-5p, hsa-miR-4263, hsa-miR-3155b, hsa-miR-8085, hsa-miR-1321, hsa-miR-374b-3p, hsa-miR-4284, hsa-miR-4746-3p, hsa-miR-548ab, hsa-miR-5685, hsa-miR-1301-5p, hsa-miR-302d-3p, hsa-miR-3192-5p, hsa-miR-145-3p, hsa-miR-6799-5p, hsa-miR-4507, hsa-miR-4703-5p, hsa-miR-30d-5p, hsa-miR-548ay-5p, hsa-miR-4690-3p, hsa-miR-8485, hsa-miR-18a-3p, hsa-miR-1910-3p, hsa-miR-8075,
hsa-miR-548a-5p, hsa-miR-6727-3p, hsa-miR-625-5p, hsa-miR-4528, hsa-miR-7111-5p, hsa-miR-513a-3p, hsa-miR-4306, hsa-miR-4717-5p, hsa-miR-2682-5p, hsa-miR-892c-5p, hsa-miR-6817-5p, hsa-miR-4795-3p, hsa-miR-99a-5p, hsa-miR-4634, hsa-miR-132-3p, hsa-miR-658, hsa-miR-605-3p, hsa-miR-372-3p, hsa-miR-421, hsa-miR-7151-3p, hsa-miR-1-3p, hsa-miR-3918, hsa-miR-520c-3p, hsa-miR-27a-3p, hsa-miR-873-5p,
hsa-miR-19b-3p, hsa-miR-2467-3p, hsa-miR-4763-3p, hsa-miR-193b-3p, hsa-miR-6730-3p, hsa-miR-6129, hsa-miR-30b-3p, hsa-miR-130a-3p, hsa-miR-151a-5p, hsa-miR-4314, hsa-miR-3666, hsa-miR-5701, hsa-miR-628-3p, hsa-miR-524-5p, hsa-miR-520d-5p, hsa-miR-541-3p, hsa-miR-654-5p, hsa-miR-455-3p, hsa-miR-497-5p, hsa-miR-31-5p, hsa-miR-1237-3p, hsa-miR-4715-3p, hsa-miR-4272, hsa-miR-6803-5p, hsa-miR-548am-5p,
hsa-miR-8089, hsa-miR-92a-1-5p, hsa-miR-4757-5p, hsa-miR-548aj-5p, hsa-miR-6165, hsa-miR-548v, hsa-miR-5580-5p, hsa-miR-764, hsa-miR-6834-5p, hsa-miR-4430, hsa-miR-4514, hsa-miR-3928-3p, hsa-miR-300, hsa-miR-6848-3p, hsa-miR-4632-5p, hsa-miR-129-5p, hsa-miR-219b-3p, hsa-miR-6793-5p, hsa-miR-545-3p, hsa-miR-5571-5p, hsa-miR-548e-5p, hsa-miR-6131, hsa-miR-6878-3p, hsa-miR-6893-5p, hsa-miR-3940-5p,
hsa-miR-30a-5p, hsa-miR-185-5p, hsa-miR-4714-5p, hsa-miR-6890-3p, hsa-miR-4522, hsa-miR-3689c, hsa-miR-4722-3p, hsa-miR-5000-5p, hsa-miR-4799-5p, hsa-miR-4659a-3p, hsa-miR-1249-5p, hsa-miR-3616-3p, hsa-miR-506-5p, hsa-miR-578, hsa-miR-6763-5p, hsa-miR-3175, hsa-miR-19a-3p, hsa-miR-944, hsa-miR-6777-3p, hsa-miR-513b-3p, hsa-miR-33b-5p, hsa-miR-548ad-5p, hsa-miR-519c-3p, hsa-miR-4673, hsa-miR-6511b-3p,
hsa-miR-6887-5p, hsa-miR-548y, hsa-miR-23a-5p, hsa-miR-8054, hsa-miR-3689b-3p, hsa-miR-125a-3p, hsa-let-7e-5p, hsa-miR-7977, hsa-miR-330-3p, hsa-miR-6747-3p, hsa-miR-561-5p, hsa-miR-148a-3p, hsa-miR-548n, hsa-miR-559, hsa-miR-6731-5p, hsa-miR-1263, hsa-miR-3135b, hsa-miR-6781-5p, hsa-miR-20a-5p, hsa-miR-4441, hsa-miR-6804-5p, hsa-miR-126-5p, hsa-miR-6828-5p, hsa-miR-186-5p, hsa-miR-3652,
hsa-miR-137-3p, hsa-miR-6074, hsa-miR-6079, hsa-miR-8055, hsa-miR-6811-3p, hsa-miR-8079, hsa-miR-3649, hsa-miR-212-3p, hsa-miR-92b-5p, hsa-miR-4526, hsa-miR-302a-3p, hsa-miR-3680-3p, hsa-miR-6878-5p, hsa-miR-1286, hsa-miR-7-2-3p, hsa-miR-1468-3p, hsa-miR-6765-5p, hsa-miR-302c-5p, hsa-miR-5010-5p, hsa-miR-3144-5p, hsa-miR-424-5p, hsa-miR-5002-5p, hsa-miR-95-5p, hsa-miR-6511a-3p, hsa-miR-4803,
hsa-miR-150-5p, hsa-miR-548f-5p, hsa-miR-623, hsa-miR-324-5p, hsa-miR-6856-5p, hsa-miR-548bb-5p, hsa-miR-373-3p, hsa-miR-3120-3p, hsa-miR-6752-3p, hsa-miR-6820-5p, hsa-miR-548ar-5p, hsa-miR-3166, hsa-miR-512-3p, hsa-miR-18a-5p, hsa-let-7c-5p, hsa-miR-466, hsa-miR-6828-3p, hsa-miR-6822-3p, hsa-miR-4722-5p, hsa-miR-6132, hsa-miR-892b, hsa-miR-8063, hsa-miR-877-5p, hsa-miR-548c-3p, hsa-miR-3609,
hsa-miR-301b-3p, hsa-miR-16-2-3p, hsa-miR-6755-3p, hsa-miR-4684-5p, hsa-miR-4509, hsa-miR-4723-5p, hsa-miR-491-3p, hsa-miR-26a-5p, hsa-miR-186-3p, hsa-miR-325, hsa-miR-4768-3p, hsa-miR-6811-5p, hsa-miR-548o-5p, hsa-miR-320a-3p, hsa-miR-4645-5p, hsa-miR-192-5p, hsa-miR-6832-3p, hsa-miR-6071, hsa-miR-6790-3p, hsa-miR-6895-5p, hsa-miR-6510-5p, hsa-miR-602, hsa-miR-520a-5p, hsa-miR-769-3p, hsa-miR-6795-5p,
hsa-miR-93-3p, hsa-miR-383-3p, hsa-miR-942-5p, hsa-miR-31-3p, hsa-miR-223-5p, hsa-miR-6504-3p, hsa-miR-4777-3p, hsa-miR-4744, hsa-miR-1184, hsa-miR-6780a-5p, hsa-miR-412-3p, hsa-miR-7106-5p, hsa-miR-106b-5p, hsa-miR-590-5p, hsa-miR-214-3p, hsa-miR-519d-3p, hsa-miR-6873-5p, hsa-miR-26b-5p, hsa-miR-4639-3p, hsa-miR-34b-5p, hsa-miR-4653-5p, hsa-miR-6852-5p, hsa-miR-8064, hsa-miR-939-3p, hsa-miR-627-5p,
hsa-miR-4698, hsa-miR-6894-5p, hsa-miR-184
